H2O2
Homo sapiens, DGIdb

Targets (26):
- ITGB2 (integrin subunit beta 2): NCI
- RPE65 (retinoid isomerohydrolase RPE65): NCI
- ERCC6 (ERCC excision repair 6, chromatin remodeling factor): NCI
- EIF4E (eukaryotic translation initiation factor 4E): NCI
- NTF3 (neurotrophin 3): NCI
- LPL (lipoprotein lipase): NCI
- ADA (adenosine deaminase): NCI
- GFAP (glial fibrillary acidic protein): NCI
- TRPM2 (transient receptor potential cation channel subfamily M member 2): activator; GuideToPharmacology
- TNFRSF10A (TNF receptor superfamily member 10a): NCI
- ATF2 (activating transcription factor 2): NCI
- MSR1 (macrophage scavenger receptor 1): NCI
- MAPK14 (mitogen-activated protein kinase 14): NCI
- ITGAL (integrin subunit alpha L): NCI
- ABCB1 (ATP binding cassette subfamily B member 1): NCI
- COL18A1 (collagen type XVIII alpha 1 chain): NCI
- BDNF (brain derived neurotrophic factor): NCI
- ZAP70 (zeta chain of T cell receptor associated protein kinase 70): NCI
- CDK2 (cyclin dependent kinase 2): NCI
- PCBD1 (pterin-4 alpha-carbinolamine dehydratase 1): NCI
- FCGR3A (Fc gamma receptor IIIa): NCI
- PXN (paxillin): NCI
- GCLM (glutamate-cysteine ligase modifier subunit): NCI
- MT1H (metallothionein 1H): NCI
- AGTR1 (angiotensin II receptor type 1): NCI
- TGFB1 (transforming growth factor beta 1): NCI
